Compound: ZILEUTON
Species: Homo sapiens
Database: DSigDB
Evidence: PubChem bioassay activity

Targets (1):
- PPARG (peroxisome proliferator activated receptor gamma): Ratio Potency (uM) 10.5495 uM
